GO term: positive regulation of post-embryonic development
Species: Caenorhabditis elegans
Database: Gene Ontology annotations
Description: Any process that activates or increases the frequency, rate or extent of post-embryonic development. Post-embryonic development is defined as the process whose specific outcome is the progression of the organism over time, from the completion of embryonic development to the mature structure.
Identifier: GO:0048582
Synonyms: up regulation of post-embryonic development; up-regulation of post-embryonic development; upregulation of post-embryonic development
Parent terms: is a regulation of post-embryonic development; is a positive regulation of developmental process; is a positive regulation of multicellular organismal process
Regulates: positively regulates post-embryonic development
Child terms with annotated genes: positive regulation of nematode larval development (19)
Aspect: biological process
Evidence codes: IMP mutant phenotype

Genes annotated directly (1):
- sem-2 (Transcription factor sem-2): involved in, IMP PMID:21307099

Further genes annotated to more specific terms (19):
- aak-2 (5'-AMP-activated protein kinase catalytic subunit alpha-2)
- bckd-1B (2-oxoisovalerate dehydrogenase subunit beta, mitochondrial)
- che-3 (Cytoplasmic dynein 2 heavy chain 1)
- chs-2 (Chitin synthase chs-2;chitin synthase)
- daf-10 (Intraflagellar transport protein 122 homolog)
- daf-12 (Nuclear hormone receptor HR3;Nuclear hormone receptor family member daf-12)
- daf-16 (Forkhead box protein O)
- daf-18 (Phosphatidylinositol 3,4,5-trisphosphate 3-phosphatase and dual-specificity protein phosphatase daf-18)
- daf-22 (Non-specific lipid-transfer protein-like 2)
- daf-3 (Smad protein daf-3)
- daf-5 (Ski protein homolog)
- daf-6 (SSD domain-containing protein)
- dbt-1 (Lipoamide acyltransferase component of branched-chain alpha-keto acid dehydrogenase complex, mitochondrial)
- dhs-28 (Ketoreductase domain-containing protein)
- let-653 (Protein let-653)
- mac-1 (Protein mac-1)
- osm-3 (Osmotic avoidance abnormal protein 3)
- par-4 (Serine/threonine-protein kinase par-4)
- ttx-3 (LIM/homeobox protein ttx-3)
